# Bone spicule pigmentation of the retina

Organism: Homo sapiens
Source: DisGeNET, all sources
Class: Finding

Score 0.1 to 0.3 (24):
- ABCA4 (ATP binding cassette subfamily A member 4)
- CA4 (carbonic anhydrase 4)
- CNGB1 (cyclic nucleotide gated channel subunit beta 1)
- CRX (cone-rod homeobox)
- IMPDH1 (inosine monophosphate dehydrogenase 1)
- RHO (rhodopsin)
- RP9 (RP9 pre-mRNA splicing factor)
- RP1 (RP1 axonemal microtubule associated)
- TULP1 (TUB like protein 1)
- USH2A (usherin)
- CLRN1 (clarin 1)
- SNRNP200 (small nuclear ribonucleoprotein U5 subunit 200)
- CRB1 (crumbs cell polarity complex component 1)
- FSCN2 (fascin actin-bundling protein 2, retinal)
- PRPF31 (pre-mRNA processing factor 31)
- FLVCR1 (FLVCR choline and heme transporter 1)
- MFRP (membrane frizzled-related protein)
- FAM161A (FAM161 centrosomal protein A)
- TTC8 (tetratricopeptide repeat domain 8)
- ZNF513 (zinc finger protein 513)
- VPS13B (vacuolar protein sorting 13 homolog B)
- EYS (EGF-like photoreceptor maintenance factor)
- PCARE (photoreceptor cilium actin regulator)
- PRCD (photoreceptor disc component)

UMLS: C1836926
